Relations of Homo sapiens MTERF1 in curated interaction databases, through Pathway Commons

MTERF1 interacts with ADARB1 (BioGRID) [PMID 32433965]; ANK2 (IntAct) [PMID 20195357]; CTNNAL1 (IntAct) [PMID 20195357]; DCTN1 (IntAct/BioGRID) [PMID 20195357]; DNAJC21 (IntAct/BioGRID) [PMID 20195357]; DVL2 (BioGRID) [PMID 36398662]; EIF1AD (BioGRID) [PMID 33961781]; EXOC6B (IntAct/BioGRID) [PMID 20195357]; GABARAP (IntAct) [PMID 20562859]; GOLM1 (IntAct) [PMID 20195357]; HNF4A (BIND) [PMID 14988562]; MAP1B (IntAct) [PMID 20195357]; MAX (IntAct/BioGRID) [PMID 25609649]; MRPL58 (IntAct/BioGRID) [PMID 20186120]; NEK4 (IntAct/BioGRID) [PMID 25798074]; ONECUT1 (BIND) [PMID 14988562]; PNPO (IntAct/BioGRID) [PMID 26186194, 28514442, 33961781]; SET (IntAct/BioGRID) [PMID 20195357]; SYTL2 (IntAct/BioGRID) [PMID 20195357]; TAF1 (BIND) [PMID 12808131]; TENM3 (IntAct) [PMID 20195357]; TMEM128 (IntAct/BioGRID) [PMID 32296183]; YTHDC1 (BioGRID) [PMID 34048709]; ZNF467 (BioGRID) [PMID 33961781].